Organism: Homo sapiens
Source: Harmonizome dataset COSMIC Cell Line Gene CNV Profiles
Set type: cell line
Association: gene-cell line associations by copy number variation of gene across cell lines
Measurement: copy number variation by microarray

High copy number (840):
ANO5, KCNC1, FANCF, SPTY2D1, MIR4486, SVIP, LDHC, LOC494141, LDHAL6A, CALCB, SAA3P, SAA4, SAA2, G6PC3, TRIM5, OR52E4, OR52E6, TPH1, LSM12, TBC1D8, GTF2H1, SAA1, GAS2, SAA2-SAA4, LDHA,
CSRP3, LOC100126784, TSG101, SLMAP, TRAT1, RETNLB, OR52E8, LMO1, HDAC5, ABCC8, DPPA4, NAGS, MISFA, E2F8, CCDC179, ZDHHC13, USH1C, SERGEF, INSC, TMEM101, MYOD1, FAM215A, UEVLD, PYY, OR52N2,
SLC17A6, NAV2-AS5, SAAL1, HPS5, IGSF22, NAV2-AS4, PPY, MIR4694, TMEM86A, PTPN5, MRGPRX3, MRGPRX2, OTOG, MRGPRX4, TRIM22, OR56A3, BTBD10, ETV4, CFAP97D1, HIBCH, GRAMD1C, LGALS9, MPP2, USF3, C3orf85,
HTATIP2, DBX1, NEMP2, CD300LG, MEOX1, MORC1, CALCA, TEKT4, ZNF80, GUCA1C, RRAS2, MAL, TIGIT, FAR1, FLNB, LOC442028, PCGEM1, ZDHHC23, DPPA2, SSBP3, MFSD6, PTH, DHX8, NAV2, PRMT3,
DRD3, POU2F1, MRPS5, CD247, QTRT2, SOST, RCSD1, CCDC191, CREG1, INPP1, MIR568, ATP6V1A, ZNF2, LINC00488, DUSP3, ZNF514, MPP3, SPON1, NAA50, MYO1B, STAT1, BMAL1, STAT4, RASSF10, PPY2P,
NAB1, TMEFF2, CAVIN2, CYP2R1, FAM95A, TMEM97, METTL13, GLS, TEAD1, KRT18P55, LRIG3, IFT20, PSMA1, ANKRD20A8P, PDE3B, LYRM9, COPB1, SNORA1, NABP1, USP21, NECTIN4, NOS2, SEBOX, DNM3OS, PPOX,
DEDD, SLC46A1, B4GALT3, NLK, SLC35G2, F11R, SARM1, ARHGAP30, CLDN18, VMA12, ARMC8, VAMP4, MIR3120, USF1, UFC1, NME9, TNFAIP1, MIR4723, ADAMTS4, LY9, CRYBA1, NUFIP2, ITLN2, ITLN1, A4GNT,
PRRC2C, MIR4523, NIT1, MICAL2, POLDIP2, PARVA, CD244, DBR1, MYOC, NCK1, TSTD1, PYY2, VTN, DZIP1L, PFDN2, DNM3, KLHDC9, IL20RB, PIPOX, TLCD1, CEP70, TRAF4, SNORD42B, NEK8, MIR5187,
RPL23A, SNORD42A, TOMM40L, SLC13A2, NR1I3, SLAMF7, FCER1G, MRAS, APOA2, CD48, RAB34, TAOK1, NDUFS2, BLTP2, SNORD4A, SNORD4B, FAIM, PCP4L1, MYO18A, PROCA1, CHRNA4, TRAF6, PIGS, GEMIN8P4, ARFGAP1,
IFTAP, LINC00029, HAR1B, MIR124-3, KYAT3, FLOT2, LOC63930, YTHDF1, SPAG5, PIK3CB, GBP1P1, DHRS13, NKAIN4, HAR1A, LRRC8C-DT, SPAG5-AS1, UNC119, LRRC8C, GTF2B, MIR4732, BIRC7, LRRC8B, LRRC8D, RBMXL1, SDF2,
RAG2, ERAL1, TM4SF4, MIR4326, BHLHE23, FAM222B, ESYT3, MIR3196, ALDOC, SEZ6, SUPT6H, GBP3, MIR451A, MIR451B, MIR144, RAG1, FOXN1, COL20A1, GBP1, RSKR, GBP6, FLJ16779, OPRL1, GBP5, LOC729930,
DIDO1, GBP4, HELZ2, RBL1, KCNQ2, GBP2, GBP7, PHF12, MIR3973, PTK6, DPH3P1, TCFL5, RNF13, TRIM44, WWTR1, PKN2, SLC2A4RG, SRMS, NECAB3, UCKL1, SOX18, ABHD16B, DNAJC5, LOC646903, COMMD2,
C20orf204, UCKL1-AS1, SAMD10, TLDC2, ADIG, ZNF512B, ARFRP1, GMEB2, ACTL10, GID8, E2F1, ZBTB46, ANKUB1, NPBWR2, PRPF6, WWTR1-AS1, MIR941-3, C20orf144, ARHGAP40, MTCL2, FNDC11, SAMHD1, TPD52L2, PPDPF, SLC17A9,
MIR1914, MROH8, CHMP4B, PAMR1, TCEA2, FJX1, MIR647, MIR941-1, EEF1A2, ZGPAT, COL9A3, RGS19, LIME1, PFN2, RPN2, APIP, TMEM44, MIR5186, MIR1343, IGSF10, ATP13A3-DT, GHRH, LINC00659, CACNA1C-IT3, RTEL1,
MANBAL, TMEM44-AS1, RTEL1-TNFRSF6B, SLC1A2, SIAH2, PDHX, NTSR1, TNFRSF6B, STMN3, ZNF341, OGFR-AS1, CBFA2T2, SELENOT, TSC22D2, P2RY12, MRGBP, P2RY14, MED12L, GPR87, PXMP4, OGFR, GPR171, CLRN1-AS1, P2RY13, EIF2A,
CLRN1, SERP1, MIR4755, UBE2C, KIAA1755, CACNA1C-AS4, WFDC6, DNTTIP1, RALGAPB, SNHG17, SNORA71A, SLCO4A1, SNORA71B, LBP, TMEM14EP, EPPIN, SCARNA16, SPATA25, NEURL2, AADACL2, CTSA, RAD52, WNK1, SNORA71C, SNHG11,
SPINT3, BPI, EIF2S2, WFDC11, TNNC2, MMP9, EPPIN-WFDC6, PLTP, ACOT8, SNX21, PCIF1, ZNF335, WFDC13, ZSWIM3, RALY, ASIP, WFDC3, WFDC8, ZSWIM1, SPINT4, WFDC10B, SNORA71D, WFDC9, WFDC10A, SRC,
PSMA7, SUCNR1, LSM14B, SDC4, SYS1-DBNDD2, MTG2, CD44, MATN4, WNT5B, SYS1, MBNL1-AS1, SS18L1, PIGT, FBXL14, RBPJL, LINC00942, ATP23, HRH3, MIR3649, MBNL1, TP53TG5, WFDC2, DBNDD2, NNAT, CDH22,
AHCY, LOC100506844, NCOA5, PTPRT, CACNA1C, MTRNR2L3, DCP1B, MIR4325, LINC00940, MIR1-1, ZNF334, BLCAP, ADIPOR2, SLPI, MIR1-1HG, MKRN7P, MIR133A2, ELMO2, CRMA, RBM38, SPO11, CD40, SLC35H1, RAE1, SLC12A5,
PI3, PCK1, FAM209A, MIR4758, MIR3616, WFDC5, CABLES2, KCNS1, GSS, RPS21, LRTM2, TP53RK, MIR4532, FAM209B, ZBP1, SCARNA15, SLC13A3, STK4, RBBP8NL, OCSTAMP, RTF2, MYH7B, GATA5, LAMA5, STK4-DT,
SEMG1, WFDC12, SEMG2, ACSS2, GCNT7, CACNA2D4, ADRM1, BMP7, OSBPL2, CTCFL, SLC2A10, MIR5095, LINC00494, RAB22A, KCNB1, TFAP2C, SRSF6, SGK2, CTDSP2, MIMS2, EEF1AKMT3, TP53INP2, MIR4533, MIR1257, HMGB3P1,
AURKA, ARFGEF2, L3MBTL1, MIR644A, MIR646HG, TOMM34, PMEPA1, MIR26A2, NCOA6, PPP1R3D, EDN3, GGT7, CSE1L, FAM217B, PREX1, SYCP2, MAP1LC3A, CDH26, CIMIP1, NR1D1, ARL5C, DYNLRB1, LOC100131496, AVIL, PPP4R1L,
STX16, DTX3, TAF4, NPEPL1, ZFAS1, APCDD1L, PABPC1L, JPH2, ITCH, CSTF1, ADA, MYBL2, LOC100506384, PIGU, GTSF1L, R3HDML, KCNK15, PIP4K2C, EYA2, OSER1, ZNF831, VAPB, APCDD1L-DT, IFT52, PRELID3B,
SNORD12, TUBB1, STAU1, CTSZ, PLXDC1, TSFM, SLMO2-ATP5E, NELFCD, MARCHF9, ZMYND8, SNORD12B, OSER1-DT, PTGIS, YWHAB, GNAS, DDX27, ZNFX1, PHACTR3, METTL1, ATP5F1E, CASS4, CCN5, CYP27B1, SNORD12C, NCOA3,
RIMS4, TOX2, CACNB1, SULF2, GDAP1L1, SLC26A10P, MIR296, UBE2V1, HNF4A, B4GALNT1, MIR298, STAC2, FITM2, AGAP2, GNAS-AS1, MIR3646, B4GALT5, PEDS1-UBE2V1, PEDS1, ARHGEF25, TSPAN31, RNF114, SNAI1, CDK4, TTPAL,
LINC01620, SLC9A8, RPL19, AGAP2-AS1, SPATA2, SERINC3, PKIG, CEBPB, CDH4, THRA, MC3R, BCAS4, MOCS3, DPM1, PARD6B, KCNG1, MIR645, MIR3194, RIPOR3, SNORD124, ADNP, MED1, MED24, PSMD3, FBXL20,
CSF3, ATP9A, SALL4, PTPN1, NFATC2, LRRC3C, GSDMA, CBLN4, ORMDL3, GSDMB, ZFP64, DOK5, CYP24A1, MIR4756, CDK12, TSHZ2, BCAS1, ZPBP2, PFDN4, ZNF217, SUMO1P1, NEUROD2, PPP1R1B, STARD3, TCAP,
PNMT, MIR4728, GRB7, PGAP3, ERBB2, MIEN1, IKZF3, SACK1A-AS1, SACK1A, ZHX2, DERL1, C8orf76, MIR4663, KLHL38, RNF139, TYW2, ATAD2, ZHX1, FBXO32, NTAQ1, NDUFB9, TMEM65, TATDN1, MTSS1, ANXA13,
FAM91A1, FER1L6-AS1, FER1L6, OR52N1, RASAL2, RASAL2-AS1, AGPAT5, LOC730102, MRGPRX1, CABLES1, SNORD80, ZBTB37, GPR52, RC3H1, RIOK3, SNORD44, GAS5-AS1, SERPINC1, GAS5, SNORD79, NFIA, SNORD76, SNORD47, SLC35D4, RMC1,
MGC34796, LAMA3, USP1, PATJ, TM2D1, MST1P2, TTC39C, CROCCP2, SEC16B, ANKRD29, L1TD1, ZBTB20-AS1, DOCK7, NPC1, MIR488, KANK4, RABGAP1L, MIR3675, ZBTB20, MROH7, BSND, DARS2, C1orf105, TTC4, PIGC,
ANKRD45, USP47, KLHL20, KSR1, FAM151A, ACOT11, ASTN1, PRDX6, TNFSF18, TMEM61, SLC9C2, USP24, PLPP3, C1orf87, CENPL, NBPF1, TNFSF4, LOC730159, LOC100506023, SNORD75, JUN, HSD52, FGGY, SNORD78, SUCO,
CIMAP2, PCSK9, DHCR24, WSB1, HOOK1, OMA1, TBC1D3P5, FASLG, MIR4522, TTC22, TACSTD2, CYP2J2, PARS2, DAB1, MYSM1, MIR4711, SNORD74, SEPTIN14P20, PCMTD2, PRR5L, LRRC4C, COMMD9, MYT1, SNORD81, PLEKHA2,
LDLRAD3, MIR4469, THAP1, RNF170, TM2D2, HTRA4, HOOK3, POTEA, HGSNAT, FNTA, ADAM9, MIR548H2, AADAC, TACC1, ADAM32, KIF5A, RNF5P1, ERC1, LSM1, LINC03042, STAR, OS9, BAG4, FGFR1, ASH2L,
PLPP5, EIF4EBP1, LETM2, NSD3, ERLIN2, DDHD2, RAB11FIP1, ADRB3, BRF2, ZNF703, LOC728024, ADGRA2, PLPBP, SNORD77, GOT1L1

Low copy number (10):
- WASF3 (WASP family member 3)
- LINC00673 (long independently transcribed non-coding RNA 673)
- LINC00511 (long independently transcribed non-coding RNA 511)
- FGF9 (fibroblast growth factor 9)
- LINC00424 (long independently transcribed non-coding RNA 424)
- GJB6 (gap junction protein beta 6)
- GJB2 (gap junction protein beta 2)
- GJA3 (gap junction protein alpha 3)
- ZMYM2 (zinc finger MYM-type containing 2)
- PUDP (pseudouridine 5'-phosphatase)

Set: JIMT-1
